familial isolated hypoparathyroidism due to impaired PTH secretion
Homo sapiens, GenCC gene-disease validity submissions

Identifier: MONDO:0016000

Genes (2):
- AIRE (autoimmune regulator): supportive (autosomal dominant, Orphanet) PMID:28323927
- PTH (parathyroid hormone): supportive (autosomal dominant, Orphanet) PMID:2212001 PMID:10523031
